# QTX125 (TFA)

Organism: Homo sapiens
Source: Probes & Drugs

Targets (12):
- HDAC4 (histone deacetylase 4): biochemical pActivity 6.47
- HDAC6 (histone deacetylase 6): biochemical pActivity 8.22
- HDAC9 (histone deacetylase 9): biochemical pActivity 7.23
- HDAC8 (histone deacetylase 8): biochemical pActivity 6.74
- HDAC2 (histone deacetylase 2): biochemical pActivity 5.6
- PTGER2 (prostaglandin E receptor 2): biochemical pActivity 8.03; cellular pActivity 8.03
- HDAC11 (histone deacetylase 11): biochemical pActivity 7.14
- HDAC10 (histone deacetylase 10): biochemical pActivity 7.46
- HDAC1 (histone deacetylase 1): biochemical pActivity 6.13
- HDAC3 (histone deacetylase 3): biochemical pActivity 6.12
- HDAC5 (histone deacetylase 5): biochemical pActivity 7.22
- HDAC7 (histone deacetylase 7): biochemical pActivity 6.75
